Organism: Homo sapiens
Source: miEAA, NPInter mature

microRNAs (6):
- hsa-miR-140-3p
- hsa-miR-371a-3p
- hsa-miR-217-5p
- hsa-miR-106a-3p
- hsa-miR-135b-5p
- hsa-miR-138-2-3p

microRNA set: CTD-2015H6.3
